Transcription factor: IDD4 (AT2G02080)
Organism: Arabidopsis thaliana
Source: AGRIS AtRegNet (part 3 of 4)

DAP-seq targets, PMID 27203113, continued:
AT1G31258, CDS5, ACYB-2, AT2G27229, pde194, AT3G55940, AT1G59885, AT1G11655, AT3G18777, AT3G45720, AT1G70780, AT2G43720, AT4G26385, AT1G21730, OFP4, SEP2, AT5G18140, FAR4, PAP10, TET6, ASP1, AT5G14580, G18E, MTM1, AT1G72820,
UGT85A5, ST4A, AT5G56075, PHS1, SWEET9, NAC076, AT2G03770, RAT5, AT1G75510, NRT2.3, AT1G32140, SGP1, AT2G18969, AT2G12100, PFT1, FAC1, AT1G15430, AT5G21970, EMB2775, AT2G18890, AT2G01023, AT1G58280, AT1G69526, AT1G48598, NRPD4,
CDL1, AT5G10310, SCRL23, JRG21, UCN, RIP2, AT2G24350, AT4G39700, AT5G60978, SCO2, AT5G15740, AT5G24735, AT1G33130, MIR166c, AT1G09220, RPL16B, AT1G17744, COI1, PTAC3, AT3G29156, AT4G21640, AT3G50764, CIPK15, AT3G28580, AT5G40790,
AT1G38065, AT5G26749, UBQ4, AT3G56370, AT3G05260, HB51, AT1G02630, MES10, NRT2.6, AT1G68820, ENODL9, NEK2, HAT14, AT1G71150, AT3G26850, AT4G16980, AT5G51560, CYP71B10, AHL20, AT1G18720, IDD11, PMDH1, AT2G17442, ATWHY2, AT3G02125,
AT5G24890, AT3G29252, AT2G36550, AT1G60110, KEA2, AT2G16505, AT5G54930, EMB2271, AT1G14580, AT2G43340, AT1G60410, AT5G67640, ROPGEF10, AT1G79520, WNK10, LPP4, AT4G09620, LUP5, AT3G06160, MLO9, AlaAT1, MAP70-5, AT1G10660, AT4G32470, AT1G02360,
AT4G32800, CYSD2, AT5G41810, AT1G61550, EHD2, KIS, AT1G16630, AT4G38120, AT5G18640, ETC2, AT5G42720, TAO1, AT2G24240, AT3G41761, AT4G27250, DPL1, AT3G59150, AT5G52050, AT2G43600, FAD2, PREP1, AT5G18490, PHYC, VAP27-1, AT2G28230,
AT2G19250, GP ALPHA 1, AT5G55450, AT4G17860, AT4G23380, AT4G18540, AT1G29040, AT2G27389, HB-8, MYB4R1, AT3G26605, CYP706A1, SULTR3;2, AT1G10890, CYT1, RAS1, AT4G39040, XF1, AT5G52800, AT3G52490, AT5G17250, MPS1, AT3G31355, PAHX, AT5G61990,
PEX11C, AAR3, PHT1;7, TAF5, AT4G29090, AT1G35490, AT2G45412, AT2G28580, AT5G28845, AT2G32415, JR1, AT1G12180, SSP4, AT3G19920, ABCC8, AT5G28935, AT1G57780, CAMS1, AT2G28671, AT4G28550, AT4G16235, ACA11, AT1G02080, AT1G65900, AT3G13310,
AT2G14950, AT1G57850, AT1G78922, VPS24.2, MIR168a, AT3G30841, SKS6, AT1G72070, AT5G13225, AT1G10850, RECQI1, DRM3, MIR158b, AT4G35750, AT5G32619, SHM7, U60.1F, AT5G26146, AT3G54120, AT1G34360, UMAMIT29, AT3G05170, FAH2, AT5G59410, LACS4,
GALS1, BIM1, MYB3R-3, SHB1, AT3G05545, AT1G68650, VLN2, AT2G41760, RABA5a, STOMAGEN, RFR1, AT2G41475, CYP705A5, XK-2, SGT1A, SQE3, AT5G03220, AT5G45240, PDE345, SYP124, AT2G44220, AT5G28850, PI, AT5G05030, PAB5,
SKIP1, AT4G12432, LCR29, AT1G74330, PAS2, DEG2, AT3G17110, XTH3, AT4G36860, EXO70H8, AT3G49930, AT5G10970, AUR3, AT5G14230, AT1G03050, AT3G09980, AT1G76670, AT2G21260, AT1G09290, IDL1, AT3G28850, AT1G79060, TPPH, BR6OX2, AT2G22335,
AT5G08139, RPK2, AT3G52260, AT1G35190, AT4G31890, AT3G42316, WAVH1, XRN3, AT2G10605, AT5G26990, MAKR4, AT2G27160, BCE2, PPa4, CHR4, LARP6a, AT5G25080, MPK14, AT3G47875, PUB22, AT2G19180, AT5G35935, AT4G36170, XDH1, AT2G45120,
AT4G27840, AT2G36916, bZIP1, AT1G14455, Cpn60beta4, AT4G10265, AT5G43570, AT5G60010, NAC046, IAA13, AT5G33330, OFP7, PME3, AT5G11900, AT4G11990, AT5G52820, CAX2, AT2G06285, AT1G55240, AGL29, CKB3, AT3G56390, ATMAP65-6, AT5G41550, AT4G13330,
HAP8, AT5G28773, AT1G54890, AT1G21470, ZEU1, PP2-A15, CEP3, AT5G06180, AT1G65510, CPK24, AT1G60580, AT1G54010, TET2, ATG18B, AT2G12060, GH9B18, AT1G04650, AT4G37235, BLH8, AT5G01740, AT5G67350, FWA, AT3G60210, AT1G36970, AT1G29270,
AT1G62820, AT5G43870, BETA-VPE, HMG2, AT5G46170, UNG, AT2G42320, AT3G05160, AT1G22490, VND1, AT3G25400, WRKY65, AT5G44973, XIJ, AT3G30737, AT3G55240, AT5G35405, AT3G26486, AT5G02590, JAG, ATPI4K ALPHA, AT3G19390, AT1G21800, AT2G23110, GRF11,
AT2G19230, AT5G19257, AT4G22250, HB-12, AT5G56160, AT5G02860, sks3, AT1G75810, AT3G04130, AT3G55080, PP5.2, AT4G36120, AT3G15760, HA5, RCI3, AT2G05820, AT5G47930, AT1G79970, NCED6, AT1G08050, AT2G06170, AT1G64255, SNI1, KCR2, AT3G31365,
AT5G14790, AT2G37540, SGR5, ROP1, AT5G37240, XERICO, CYCA2;3, GLIP2, EBS1, GID1C, ERO2, AT1G47317, AT5G35732, AT3G30391, RABA5E, AT1G56480, AT1G34320, LPD1, CHX4, AT2G33735, OFP13, AGP7, E1 ALPHA, AT4G17270, AT1G03010,
A/N-InvF, ATGP4, AT4G08780, AT4G28830, AT3G17460, AT1G01180, PDK, AT1G29070, FIP1[V], AT1G07650, AT1G19010, AT3G09975, AT2G32090, AT4G15810, TOM2A, AT4G14622, AT2G10650, AT1G02260, AT4G04601, AT1G33475, UPB1, AT1G28100, BT1, WRKY58, AT2G18721,
AT3G13700, AT5G62370, VAT1, AT5G23610, AR791, AT3G25630, AT3G17365, AT5G27330, AT5G65660, SNRK2-8, ATS3, AT4G01280, AT5G65590, AT2G17590, AT4G12290, AIL7, ABIL3, ARA1, AT3G53930, AT1G50890, PG2, RER1B, AT1G18770, AT4G30250, AT3G58600,
AT3G16930, PERK7, AT4G30872, AT3G51120, AT1G51620, ATL2, LSM6A, AT1G74070, scpl10, AT4G13200, AT2G21180, AT5G53144, ORP4C, AT4G06534, AT2G20150, PUB12, AT5G36010, EDS5, AT3G09585, VTC2, CRY2, AT2G45180, ACR9, AT2G27900, AT5G18420,
AT5G28888, AT4G17140, AT1G31100, FUT12, AT5G35605, AT3G30170, BGLU28, AT3G21530, AT3G03280, AT2G03667, AT1G78865, AT2G16250, AT5G65925, AT5G14130, CYP71B35, AT3G07250, AT2G41050, AT4G16380, LBD4, AT5G11360, AFO, ABCG15, PRXQ, AT1G31250, AT2G06950,
AT2G47560, AT1G78172, AT1G36980, AT2G19880, AT1G49245, MIR165a, AT2G20720, AT1G33910, emb1379, AT1G33785, BCS1, AT4G04630, MKK10, AT1G24130, NAC067, AT5G02540, CYP710A2, AT5G29058, PRH75, MIR166d, AT5G44600, GDPD6, AT1G70944, MRE11, IRX14,
BPC3, BKI1, AT5G25990, LTL1, AT3G60860, AT2G11530, AT4G31615, SURF1, AT5G28760, AT2G38570, IRX12, AT1G64620, mtLPD2, AT3G22060, HDG11, AT2G42460, AT2G25720, AT2G47680, AT5G46960, BET10, AT5G63700, AT5G39645, RTFL3, AT2G01410, ATECP31,
AT3G17130, AT1G79540, APT1, HSD6, AT3G53630, AOP1, AT1G47790, AT2G35090, AT5G64850, AT1G32928, PID, AT1G51870, AT5G03250, AT2G34200, AT5G59660, AT5G42250, DGK4, LCR25, MYB119, AT1G61620, QRT2, AT4G26490, AT4G13505, AT4G08091, AT1G53233,
AT2G28725, SPT, AT1G55604, AT5G60760, AT1G37050, AT1G24510, AT4G16162, AT2G40910, AT5G18500, ASL15, AT3G03320, AT1G11770, AT4G06553, AT4G01330, PAO3, GALS3, AT4G21065, AT3G56590, AT3G50610, AT2G33845, AT5G20430, UTR5, AT4G27130, POP2, AT2G31730,
AAE3, AT3G61170, AT3G50590, CLE26, AT4G08690, YAB2, HKL3, RecQl3, AT1G03687, BGLU46, AT1G50732, AT3G02610, AT3G45673, AT2G45220, AT4G19645, AT5G44283, AT1G64100, AT5G01960, PAO5, AT3G46360, AT2G31390, AT4G17830, AT3G48230, RbcX2, ABCG4,
AT4G34588, AT3G12410, GIP1, VRN2, AT1G65490, AT1G67720, LCR31, SCL14, AT1G02040, AT1G68568, AT2G31335, AT2G25270, NAK, AT5G27010, AT5G59630, AT2G38800, GA3OX4, AT5G25040, AT1G36660, AT1G36570, AT1G34250, ARI14, HPL1, AT3G21080, AT1G29240,
AT5G05025, AT1G03710, AAP1, CSLC12, AT5G37130, AT1G11330, FAS4, AT1G30455, CYP76G1, AT5G43440, M10, AT3G05640, AT1G52860, AT4G17430, AT4G23870, AT1G78915, EXPA11, AT2G01480, AT1G66180, HHP1, AT1G30590, SCRL11, AT1G68330, CRR4, NSH5,
AT5G13845, LLG3, HSFB4, AT3G59300, SESA5, AT1G73530, XIB, NRPA1, 4CL1, PGSIP8, GPT2, RAD23B, BXL2, UCH2, AT2G31550, AT3G31906, PUP14, AGL19, JAZ12, AT2G14220, TAP46, CYP81F2, DOT2, EGL3, MTA,
SUC1, AT4G30990, AT2G35760, AT1G57760, MBD12, CYP702A3, AT4G35670, AT2G42640, AT4G26180, AT4G33820, GRXS13, LCR48, AT4G38660, SK32, AT4G06646, BGLU27, AGP12, AT1G10538, AT2G42930, AT1G16930, AT5G53140, AT3G04020, RABA2D, AT2G20650, AT1G53163,
AT4G13263, KAN, AT3G44245, AT4G15720, AT4G23820, PROPEP6, AT5G21950, AT1G70870, GLR1.4, AT2G15045, TRM3, SAL2, AT3G60450, AT4G29103, AT5G50310, AT2G13940, PME61, AT5G26600, AT5G06043, AT1G07030, AT2G11462, RLK, MLO8, TIF3B1, AT1G64628,
IAR4, AT1G70270, AT1G80440, RRTF1, KCR1, CRK12, AT1G52780, SLAH3, AT2G41090, AT2G11345, AT1G51175, GMI1, AT5G57000, AT5G51980, AT1G29000, MYB78, AT1G62055, AT4G22360, AT5G37072, SPP, AT2G14796, AT3G48600, SQS2, AT2G39440, PMP,
sks4, AT5G44306, AT5G63960, NPGR2, RIN3, AT1G13410, AT2G25070, SAG29, CXE17, AT5G63087, SWEET3, AT5G38590, SBT5.4, AT1G19550, PGL4, MIR779, AT2G04150, AT2G11460, AT5G35860, ATAF2, AT1G75590, AT3G27500, FaTA, AT2G40240, AT5G46610,
PUB14, POLGAMMA1, MIR447b, AT1G06700, AT2G25220, NANA, AT1G05350, AT3G27027, AT2G13350, AT3G29265, PRMT11, BPC1, AT2G03505, AT2G40430, IPK1, PCK2, RXF26, AT2G43160, CZF1, ABCB28, ZIP7, AT1G26976, PMT6, FRO2, AT1G02810,
AT1G50130, AT1G53450, AT5G17100, ABCG13, WRKY23, AT4G09790, AT1G04570, GUS2, TIFY8, SPPL3, AOP3, ATPMEPCRB, AT3G22600, AT5G48790, AT1G15165, AT4G36430, AT1G57660, CHAL, AT4G19820, YSL8, NUC, AT5G03140, AT4G35840, AT5G22050, AT3G43740,
AT2G37890, AT3G18280, AT1G45256, AT2G30990, AT3G04040, AT2G42080, AT2G28280, VEL2, MEE23, AT2G16750, AT3G14205, HOG1, LTI78, AT3G10250, AT4G28940, AT3G54740, AT2G21520, LRP1, CYP72C1, KAK, CIPK12, AT5G55780, AT-HF, OSB3, AT1G44125,
AT2G34700, AT5G11460, AT4G39810, AT4G19570, AT3G54925, ATMAP4K ALPHA1, CVL1, AT2G19050, AT4G00590, AT4G00895, AT5G16550, AT1G64210, AT2G21230, KNAT2, AT2G43480, GrxC5, AT4G22180, AT2G32487, ckl12, AT2G38180, AT3G07440, AT1G60095, SAC3B, AT1G49460, AT2G32550,
AT2G13180, AT5G28920, PRE5, AT1G53290, AT3G04980, AT1G79245, PFD3, AT4G11950, HDG7, MIR171c, AT4G34280, AT1G42580, ATCSLC08, MUG8, PTR6, SYP112, EOL1, BBX21, HB-7, ARAD1, AT5G64880, AT2G40820, AT5G17410, GRL, AT1G16940,
AT5G43822, AT1G55265, BLH6, AT3G21620, BBX12, AT3G03770, p24delta5, EIF4A1, AT4G03565, AT5G02640, CLL2, MES13, MSH1, GSK1, HB34, AT5G13240, AT2G18240, BUBR1, AT2G36540, AT1G51900, AT3G58800, BRG1, AT2G02550, AT1G58602, AUL1,
AT1G53340, U2.2, AT3G03510, AT5G50370, AT5G38212, AT1G43000, AT2G23680, AT5G49448, WIH2, AT4G01150, AT2G39490, CSLB03, AT4G08945, UGT84A3, AT1G07480, AT3G15690, AT5G51670, AT4G25690, ACA6, SCL13, CB5-D, AT1G57540, AT3G26040, AT3G42230, AT3G11470,
NF-YA9, MKP1, AT1G51300, AT1G16489, AT4G00420, AT1G67400, TPS10, BLH5, AT5G19060, GLTP3, STP14, XI-I, PARP1, TUB4, AT5G40140, UGD2, LSH9, ABCC10, ARI9, GlcNAc1pUT2, GLTP2, AT4G36700, AT5G37540, AT4G00893, AT3G03560,
AT5G45480, AT4G33290, AT2G39560, ZML2, P5CS2, AT2G06985, AT3G30147, AT4G13575, IDD4, AT3G05110, AT5G09876, SNRK2.2, AT2G40205, ZW9, AOC3, PAB7, AT4G13990, AT5G53588, TBL15, AT3G43080, AT3G24240, PEP, NATA1, AT5G46900, AT3G06335,
AT2G41040, AT5G66860, AT1G02740, WNK8, TPPJ, AT2G36950, AT3G15830, PPa2, AT5G11660, AT5G03110, AT1G65500, AT1G57835, MYB21, AT4G35660, AT4G08145, AT1G77750, AT2G10710, EDA6, AT4G05523, AT4G39360, PLT1, AT2G38390, AT2G14070, AT4G14103, AT2G22821,
AGF1, MYB26, HAT22, AT5G43910, AT1G69790, AT3G43580, PUT5, LAC14, GH3.17, AT2G17920, AT3G19780, FUS9, AT2G14245, AT5G18800, MBD9, AT5G12070, AT1G70949, IAA33, AT5G47060, AT1G26940, AT1G13610, AT1G14710, AT5G26760, AT3G60110, AT5G08650,
AT4G33380, IAA7, AGO3, MKK9, AT4G14980, GONST4, MYB70, AT1G20500, AT5G62960, AT4G14740, AT1G63480, MBD1, AT4G29020, U2A', TOPP6, SLY1, AT4G36635, AT5G19880, LOX5, scpl14, TRFL10, AT5G56960, AT4G15563, AT5G54980, AT3G06320,
AT3G61160, AT3G29170, SWI3B, ILL6, AT1G70740, AT3G01940, AT2G41800, AT4G18690, AT1G11670, AT5G26617, AT2G39210, AT5G30545, SWEET2, AT5G41280, AT3G54940, AT5G62260, CPL3, AT3G48710, AT2G42005, AT1G03920, AT4G08090, FRB1, RK3, AT5G38720, AT2G40520,
CKX2, AT5G27020, AT1G44478, GASA5, TT2, AT5G59960, ABCB12, AT1G69981, ETO1, MYB40, AT1G21326, AT3G28160, ROP2, AT5G50170, AT2G21080, PATL2, HSF A4A, AT2G42960, NAC047, AT5G18650, AT1G25520, AT5G61890, PTI1-4, ZIP12, AT2G34150,
AT3G29070, PHYLLO, SULTR3;5, AT4G29240, AT5G04980, CPK4, HCS2, AT3G45245, AT5G43390, BCA4, AT3G43005, AT4G09110, AT4G25280, AT1G15590, AT5G22315, AT1G71970, AT5G45350, AT4G11040, AT1G14910, RABG3c, AT5G47620, CRK4, HOL1, EXPA1, APRR6,
XRCC2, GSL12, AT1G28310, AT2G20050, AT1G20270, LINC4, PHT1;4, AT2G44510, PR-1-LIKE, NET1B, AT3G20850, ATCS, PARVUS, NADK3, AT1G15772, VLN3, AT2G13975, AT3G48030, AT3G46810, PUB17, XTH25, AT1G56418, AT1G06265, AT4G32900, AT4G10420,
UMAMIT44, AT5G46910, AT1G14570, AT3G62140, AT5G41900, ACA4, VND7, AT5G32630, PPC2, RLT2, AT1G19490, AT1G61930, TRM23, AT3G02670, AT1G68700, AT2G13630, AT4G02370, SE, GGP1, AT1G47405, STP12, IPT1, AT4G15475, ANNAT2, AT5G06980,
AT1G32570, MLO3, AT1G70630, AT5G08560, AT5G11475, AT3G17830, SUP, AT1G56233, AT2G05914, AT5G13360, ABCB14, AT2G16520, PK1B, AT1G36225, FIP37, AT2G12461, AT1G62410, FIM1, MFDX2, MIOX1, EMB2753, SBT3.5, AT1G63100, AT5G28200, CML11,
AT1G16310, CLE18, AT4G17718, AT3G22492, AT4G02480, AGL77, AT5G62950, SAHH2, NOGC1, RPN1A, AT3G11580, ALL1, ILL3, AT3G29595, AT4G18335, AT2G03330, AT3G23370, ARGAH1, CRK42, AMY2, MAT3, AtVEX1, AT1G76630, AT3G09320, MAP70-2,
AT3G48770, BGLU8, AT5G28285, MTPA1, MIR394b, NGA4, BGLU29, AT1G64300, EXPA9, bHLH071, AT5G03230, FLA18, AT1G37100, ASG1, EXO, AT4G13050, AT4G38060, AT1G77580, AT1G18550, TGA3, AT2G04990, AT1G27213, AT1G70518, AT5G14890, AT3G11310,
AT1G22010, AT1G62090, AT4G23490, AT1G18540, AT3G44630, RTFL8, AT3G10526, AT5G41761, MYB90, AT2G02680, AT1G19290, AT2G18420, NST1, FAAH, AT1G16450, AT1G63340, XTH28, AT2G28510, AT5G40340, AT2G03950, UXS4, AT5G40040, AT5G45428, AT5G28010, SBT4.12,
TRM26, EXO70F1, FLA17, DREB1A, PIL2, WRKY60, AT1G64563, AT5G61310, AT3G11165, AT1G17390, AT3G06890, AT5G64735, AT1G67520, AT2G41960, MUG6, AT3G62350, ADF9, AT5G48430, MUR4, MIR171b, AT2G22760, ERS2, MSRB1, AT5G05180, CNGC4,
AT5G42635, ABIL1, AT1G33870, EMB2763, PUM4, AT3G45740, EXP26, NET1A, AT3G19740, AT2G03350, AT2G31080, NAC042, RTFL2, AT1G77200, MYB116, AT1G24575, ABCA7, VAR3, AT1G59740, MES7, AT2G02023, AT5G29040, AT2G44250, PEX4, AT1G56400,
RGF2, MYB72, AT2G07520, AT5G06370, GA3OX3, EMB1467, AT3G49150, AT4G16630, SHI, NG1, AT4G18680, AT3G49790, AT3G21215, ORP1D, RING1A, GA3, AT5G44020, UMAMIT31, AT2G47350, IQD23, AT4G08280, AT5G66310, LAX1, AT1G28180, AT3G25470,
AT5G52020, GATA15, PP2-B1, SRFR1, KCS6, DAZ2, AT4G16610, AT5G42765, AT1G77220, SCRL18, iqd9, AT2G24330, AT5G41100, NUDT18, XTH29, LGT5, AT2G24530, SETH2, VSR2, AT1G56720, AT4G14200, AT3G30580, AT1G27930, AT1G70790, AT2G40070,
scpl18, AT5G47306, AT1G79030, SK19, AT4G39404, ISA1, AT3G50337, AT5G02420, AT1G05250, AT5G54660, IDL5, Tudor1, AT3G30219, PIF4, AT2G15710, AT1G04555, VAMP726, AT1G64142, BRX, AT2G25565, GRF9, AT1G13680, STP4, AT2G45670, TRM27,
AT1G32585, DABB1, AT3G49880, DAL1, AT3G28960, PIP5K2, VFB1, AT2G35360, RFC3, AT1G36050, ABCA1, PUB29, AT2G21500, RLP52, AT1G19840, SLAH2, AT4G31290, MUR1, AT5G16680, AT1G09650, TUB3, AT2G39710, JLO, UMAMIT33, PGM2,
WES1, CYP84A4, AT2G03380, AT5G27845, IPT5, CYP86C1, AT1G16270, AT2G27310, AT5G46850, AT4G26630, OMT1, AT5G28253, AT2G12470, WR3, LCR81, AT5G46871, AT4G28085, AT3G29120, NTL9, AT5G07800, MBD11, AT1G78020, ATDOF4.2, AT5G64552, AT1G78995,
ZW18, NRAMP3, LRL1, AT1G44920, AT5G22040, AT2G42760, AT3G18362, UCL1, AT4G24810, AT2G10670, CYP94B1, AT4G19970, AT1G78170, AT3G59170, PP7, AT1G35513, AT5G49420, AT5G24810, AT5G40050, AT3G49130, AT4G03115, PAB6, DAG2, RLP7, PGSIP5,
AT4G32030, XPB1, CIPK9, AT1G27285, BIP3, CHX2, AT1G07710, PORA, AT3G11325, AT1G47370, UBP13, EHB1, AT5G09370, AT1G44760, AT1G18070, AT2G32520, AT3G32425, DIR6, AT1G12660, NDPK1, FRA1, CYP76C4, AT4G11355, NRPD1B, AT1G69590,
AT1G53180, AT2G25520, AT1G54290, MIR156c, CESA1, AT4G11770, AT3G13229, AT4G13120, ORP2A, AT5G10770, AT5G28410, AT1G70280, AT4G37880, AT3G28600, ROC3, AT1G33813, ASA2, AT5G60060, AT4G04692, AT3G16270, TET16, AT5G57130, PIT1, AR401, AT2G02835,
AT2G01840, AT5G40450, AT1G78780, AT1G15740, AT1G51820, AT3G20870, AT2G29610, AT5G54569, CUL2, AT2G42885, UGT73B5, AT3G44718, AT4G25433, AT2G43620, AT1G62130, AT1G43145, CIL, AT3G44428, AT2G19803, emb1967, AT3G14960, AT3G50625, AT1G22600, AT4G19900, AT5G01849,
AT1G50450, AT1G56640, NdhL, ABA3, AT5G42825, AT3G03930, MIR156e, PES2, AT4G35030, AXR3, AT1G03220, AT2G23834, AT1G05370, AT5G14700, AT1G52350, VHA-A, DWA1, NAC075, AT1G76200, AT1G24733, AT1G38149, AT3G05835, AT4G22740, AT1G71240, AT4G18596,
AT5G65685, UTR3, AT2G30650, AT3G19274, CYP96A14P, AT2G39240, AT3G42380, AT3G42711, AGL8, AT4G01355, HK2, LDA, TAT3, AT3G01870, AT1G77460, AT2G26860, AT2G04650, ACLB-2, AT5G07260, AT1G48840, CDC2, AT3G05430, HBP1, AT5G58090, AT4G39790,
IDD14, SHV2, AT4G05170, KNATM, AT2G03780, AT2G37050, AT5G41650, PIL5, AT1G77992, AT5G18260, MUM2, AT5G05190, SETH3, AT2G40233, AT3G59765, AT1G30030, AT5G06130, AGL30, AFB2, AT1G66320, ELF4, AT2G13431, AT5G30490, AT4G10260, AT4G23510,
AT1G42430, HB18, SP1L1, AT2G38920, AT5G11470, PIRL6, AT5G42232, AT5G58200, MEE55, AT3G43832, CIPK1, OFP15, AT1G72010, AT2G42420, AT1G24430, TCP1, AT5G39840, Cand3, pPLAIIIbeta, AT4G36988, AT5G53780, KICP-02, AT1G24212, OPT9, PLA2-ALPHA,
AT3G30715, BAG5, AT2G47200, LNG2, AT1G73650, AT1G37045, AT2G11820, AT3G42050, AT5G49120, AT2G18780, CYP710A4, WRKY14, CYP705A23, AT5G65380, AT1G26680, BAK1, AT1G20750, PP2-A5, AT3G13690, AT3G44810, RCAR1, AT5G08230, AT4G10300, AT1G61830, AT3G05910,
AT3G51290, AT1G62870, AT3G11760, AT5G57400, AT3G26550, AT5G53410, AT1G71070, AT1G28740, AT1G01500, ZAT11, ALDH2B7, AT3G50840, GCR1, SCL33, UGT72E2, RPS18C, FH8, LOG7, MDAR6, CYP704A2, AT4G22020, AT1G28600, AT3G43431, AT3G16851, BZIP28,
AT5G35631, AT5G45500, AT2G35215, AT2G40580, AT1G44707, AT1G77790, AXR1, AT5G15680, AT5G05110, CAO, AT3G10845, AT1G44085, AZG2, AT4G11180, AT5G05900, LrgB, AT2G38370, AIR3, ECS1, CLV1, UGT74E2, AT5G33715, AT5G14390, AT5G50760, AT2G12890,
EXL3, AT1G31875, ATL5, CDKC;1, AT1G10090, LHW, MYB74, AT4G08176, A/N-InvA, CYP718, EXO70E1, AT1G32090, AT1G17030, AT5G25300, AT4G12050, F8H, EPS1, AT4G06558, AT3G26742, AT4G22860, AGD2, AT4G40050, AT3G23300, J20, AT1G44940,
AT5G44585, AT4G17940, AT4G37445, UMAMIT19, AT1G13970, AT4G32285, EXO70C1, AT5G45630, PI4K GAMMA 7, PEN2, AT5G38096, AT5G01150, emb1129, SUC5, AT2G34357, AT4G16750, AT2G36370, AT2G35260, AT1G20640, HSFA7A, AT3G05165, BGAL2, LRR XI-23, SIP1A, CKX7,
AT2G13980, AT5G36090, AT3G10240, ZIP9, AT1G43940, AGL83, AT5G33360, AT5G28672, AT2G23450, ATB BETA, RTL2, PEPR2, AT1G06840, MIR156g, BETA-OHASE 1, AT5G64250, CHR23, MAP70-3, AT5G57290, EIF3G1, AT5G38780, AT3G47210, AT1G27030, NAC001, APS1,
MYB77, AREB3, AT1G75370, LBD42, AT1G07485, AT5G23760, WRKY35, AT4G26710, AT4G05030, AT1G78110, BFT, AT2G14843, AT1G03100, AT3G23160, SINAT2, FD, AT3G04330, CAM8, AT3G44970, AT4G36970, AT2G42550, AT1G27330, AT3G23325, AT3G25590, AT1G12250,
AT4G30010, AT5G51730, AT5G63135, AT5G23200, AT5G52272, AT3G31960, AT1G52360, AT5G16610, AT5G38510, AT4G30072, AT5G53080, AT3G15460, AT5G60930, AT5G49710, AT3G53940, EDR2, AT4G08072, ZIFL2, AT3G26380, PTR1, AT4G08430, AT2G33205, FUR1, CYP71B20, AT2G33320,
AT5G41180, AT3G55160, AT2G14760, PUP5, AT4G25315, AT4G28410, PP2C74, AT1G34150, UMAMIT13, AT3G10470, AT3G51220, AT4G12825, PIRL5, AVA-P1, AT2G18670, AAP7, AT5G16100, AT3G45560, HCC1, OXS3, AT4G08869, AT2G19780, MIR172d, RHL2, AT5G25955,
AT1G17147, AT3G20015, HTA9, UBC12, NIT1, AT3G44717, Nek7, SCPL51, AT1G67270, CRK34, AT3G54440, NUDT4, AT1G29640, AT2G37960, AT2G10950, AT4G36195, LBD41, GH9B1, GBF1, AT1G68220, AT3G11880, IQD26, AT3G19200, DNMT2, AT1G36990,
AT5G52650, AT2G16668, AT2G38840, AT1G73860, AT1G16750, AT2G42300, AT1G49200, WRKY12, AT3G58430, PUM15, AT2G20360, AT5G59732, AT5G57580, ERL1, AGL28, AT3G18560, CBL3, HIR2, AT4G05630, AT2G29995, AT5G61970, CM3, AT5G55800, AT5G15560, AT1G11990,
AT2G34315, AT3G53070, AT1G44810, AT3G14710, MAP70-1, PTR3, UBL5, AT5G33075, MUG5, MYB7, EXLA1, AT3G52320, LHT7, AT5G02930, AT5G01445, AT2G13665, AT5G24879, AT4G32560, ATSAC1B, BASL, AT1G56020, AT2G30270, AT5G65470, MEE18, AT4G23030,
INT2, ATRPAC42, AT1G52630, AT4G01730, UBC10, AT3G07450, ABCC4, AT2G35390, DYT1, AT5G44578, AT5G17650, RBCS1A, AT2G01372, AT3G59455, AT3G22810, MIR398a, AT5G27035, ACA9, AT4G19430, AT4G10990, AT5G20120, AT3G15890, HCF164, MAF5, XXT4,
AT5G39200, AT5G42170, RPN10, AT2G34985, PMEPCRF, AT5G40540, AT4G19150, PAP1, AT1G35840, AT5G05820, AT3G14360, AT4G24977, ZPR1, AT5G38340, XTH33, SCPL34, AT2G40530, AT3G14760, CYCJ18, AT3G10260, AT1G25370, SBT1.3, AT2G20600, AT5G28590, AT3G29774,
AT2G21840, AT2G40460, AT2G37800, APL, AT4G32640, AT1G75394, NIC1, AT1G36700, AT2G44010, scpl38, AT1G22180, AT3G29300, EMB976, PIP5K9, AT5G60460, PIN4, AT5G42092, AT4G21745, FBS1, PRXR1, AT3G45935, bZIP3, AT5G63830, AT4G31680, TLP11,
AT1G36770, AT4G27870, AT5G66260, AT5G44568, AT5G38275, LEW3, XTH4, AT2G39110, SDG20, AT5G02890, RLK4, MAP1B, AT2G01640, BBX27, AT4G37190, SDG4, AT1G05310, ABCG2, AT4G04680, AT3G14470, MSP2, MAN7, AT4G35270, EXPA14, AT2G05500,
AT5G37960, SLOMO, APK2A, AT1G60913, AT3G03570, AGO4, AT5G64780, Phox4, AT1G10417, LBD40, AT1G26330, FLS5, RPK1, NAC023, RALFL34, AT1G47885, WOX1, AT1G36020, TPS4, bZIP58, AT2G15600, AT5G26692, ACO1, CORI3, AT2G01510,
HSF4, AT1G32530, AT2G19090, AT1G23000, AT3G03405, PTAC12, AT4G27657, LSF1, VRN1, AT2G28010, MSRB2, VPS11, AT3G50120, AT2G30690, AT2G04210, RING, GDH1, AT5G35965, AT2G11210, AT5G42010, AT1G47765, ZFP4, AT2G43150, AT3G15140, AT1G22930,
GNC, AT5G52850, AT2G25482, UGT72E3, AT3G02760, ALATS, INT4, AT5G56310, CYP86A1, AT3G10320, AT2G33550, CYP81D4, AT3G29153, DMR6, AT1G70250, AT5G63350, AT2G19825, CSLA03, AT2G13760, GLN1.3, AT4G25660, AT1G67035, OCT2, AT4G00610, AT4G05160,
AT1G14160, AT4G37660, RLP38, AT1G75360, AT2G40450, AT3G25014, AT5G27830, AT2G38630, CKX4, AT3G28480, emb1507, AT4G28815, NOI, ATPP2-B3, PAP25, AT1G47910, MYB37, AT3G08030, MYB73, AT5G12850, AT2G23860, AT4G14780, AT5G48200, AT1G27752, DIC3,
ARPN, FTM1, TRFL8, CHR38, RLP20, AT4G25150, AT3G01490, 4CL8, ACS7, AT5G08505, AT4G38825, UBP12, AT1G49405, AT4G01170, AT2G46930, IMPA-5, HSPRO2, AT5G10130, FUM1, RNR1, AT5G52815, AT5G42060, AT1G33050, AT1G26970, AT5G47229,
MYBR1, AT1G18030, AT1G33880, POLGAMMA2, MPK11, TLP8, AT1G13195, AT1G18440, AT5G16200, AT1G72730, AT2G04230, STS, AT5G54530, AT1G65820, CAT6, ROS4, AT1G73066, FTSH8, GSTU11, AT1G52730, AT1G74640, AT3G11300, AT1G37170, AT4G14970, AT1G67150,
AT5G62340, AT4G06549, AT3G58270, XND1, AT5G42530, AT4G18440, AT4G24025, AT1G35760, AT5G55505, AT1G47940, APT2, AT1G16080, AT3G23860, AT5G26050, AT5G28060, BAS, AT2G10608, AT5G67550, AT1G17680, AT3G46387, AT3G43100, AT2G21860, AT5G61470, AT3G52710, AT4G25030,
AT5G25102, AT1G34545, AT4G04120, CLE17, AL3, AT4G38760, AT5G15240, AT5G41765, CYP87A2, LBD26, AT4G29870, AT4G09745, AT3G25880, AT5G62580, AT2G04460, AT1G14340, AT3G48440, CYP98A8, AT5G09890, AT1G23280, AT1G15540, AT4G22980, AT4G07990, ZFN1, PME2,
HB22, AT1G31245, AT4G34320, NBR1, AT5G17760, AT5G43175, AT1G13230, GA2, AT4G14050, AT3G49950, AT5G49680, AT1G48698, AT1G67350, ERD6, KAN2, PUP1, AT4G31330, AT1G48190, AT3G01085, GA2OX7, AT4G36520, AT5G46300, AT3G17940, AT5G42640, AT3G44700
